GO term: prenylated protein catabolic process
Species: Mus musculus
Database: Gene Ontology annotations
Description: The chemical reactions and pathways resulting in the breakdown of prenylated proteins.
Identifier: GO:0030327
Synonyms: prenylated protein breakdown; prenylated protein catabolism; prenylated protein degradation
Parent terms: is a modification-dependent protein catabolic process
Aspect: biological process
Evidence codes: IBA biological aspect of ancestor; IDA direct assay; IEA electronic annotation; ISO sequence orthology

Genes annotated directly (3):
- Pcyox1 (prenylcysteine oxidase 1): involved in, IBA; IEA; ISO
- Pcyox1l (prenylcysteine oxidase 1 like): involved in, IBA
- Zmpste24 (zinc metallopeptidase, STE24): acts upstream of or within, IDA PMID:11399759
